Transcription factor: VSX1 (visual system homeobox 1)
Species: Homo sapiens
Database: ChEA3 tissue library, brain
Content: genes co-expressed with the factor in samples of this tissue

Co-expressed genes (300):
GABRA6, GRM4, CBLN3, SLC1A6, DLL4, ZP2, RP11-274B18.3, CRTAM, PRR35, FAT2, GRIN2C, IL16, TLE2, ABLIM1, LCN8, CHN2, NRIP2, CCDC88B, SLC22A31, LMAN1L, TRMT9B, PVALB, NXPH3, BARHL2, DAO,
CHGB, TIAM1, GABRD, GNG13, TPCN1, SHISA8, SYT2, CAMKK2, KCNK9, RAB37, SPTB, WSCD2, CHRD, NPTX1, AC138969.4, MT-ND2, PCP2, AVPR2, SCN1B, ATP1B2, ESYT3, PCDHGA1, SEMA3G, PLK5, PPARGC1B,
NEUROD1, RP5-1063M23.3, KCNC1, DPYSL2, TUBB4A, MT-ND4, PPFIA4, PLEKHG5, ATP2A3, NIPAL3, DISP2, TMEM178A, GCSAML, TNXB, MDGA1, RORC, AC024560.3, ATP6V1G2, SPOCK2, ZNF286A, IQSEC3, ALDOC, DAB2IP, ARHGEF33, SH3GL2,
MCF2L, CBX7, MTCL2, TSPYL1, POGZ, CBFA2T3, KRT31, CKMT1B, ECHDC2, SPOCK1, MT-CO1, PKD1, ENO2, CCDC85C, ZBTB18, KCND2, PLCXD3, FSTL5, KCNC3, SLC30A2, AP1G2, KCTD2, SHISA6, ABTB1, GALNT9,
CA4, ANKLE1, SGPP2, ZNF812P, SPIN1, RDH16, MT-CO2, CDH22, CLDN9, TSPAN9, PPIP5K1, RP11-512G4.1, OR5M11, TRIM64C, DOC2B, DHRS2, ACSM2A, NOS1, TMEM229B, ANK1, GRAMD1B, SCHIP1, BCL6, CADPS2, PDIA2,
CSDC2, UROC1, VWC2, MTCL1, STRC, SLC12A5, HID1, HTRA4, CACNA1G, GRM1, EFCAB3, ZFYVE28, SMG9, AC072052.7, ACTRT1, RAB26, SLC8A2, RELN, RGS11, VNN1, KCNAB3, AMN1, GRID2IP, CDH15, PCMTD2,
NPIPA1, SLC27A1, NR1D1, TMEM151B, NDRG4, PHYHIP, MAPKBP1, ST8SIA5, SYT12, LRRC10, STX1B, GOLGA7B, CAMTA2, NDRG2, MT-ND4L, PPM1H, CKB, NFIX, CPLX2, FAM131C, CDC42BPG, CT83, WASH3P, CSNK1A1, AP002530.2,
ADAM11, C3orf18, RPL31P15, SPPL2C, ZIC4, CLCNKA, NEXMIF, KCNK1, FBXO31, ADRB3, OGT, ZNF385B, CA10, NPFFR1, MTSS1, STXBP1, CALN1, RORA, BARHL1, RBFOX3, SPTBN5, PATJ, FOXN4, AC131263.1, DGKG,
CYP1A2, RP1-76C18.1, HSD11B1, PRKCZ, FBXO27, TECR, CASP12, PRRT2, CRTC1, SLC5A1, SNAP91, CNOT9, SSPOP, NECAP1, COL27A1, PRDM14, HRH3, MAP1B, ALS2, KCNC4, SYNGR1, HSD17B2, MT-ATP6, PLCB4, CAMK2B,
MAX, PTGR3, KIAA0513, MLXIPL, EZH1, CTCFL, EEF2K, GPR137C, LCN12, PUM2, MCOLN1, CKMT1A, FAIM2, PPP2R5B, GABBR1, SMG1P4, ETV1, INSYN1, GPI, JAML, GAS7, KLC2, RP5-1187M17.10, CATSPERB, THRA,
FLT3, TEF, RP11-419C5.2, BDH1, RGL4, MAPRE2, HPCAL1, SRSF6, AKR1B15, SHANK3, SCN4B, KLF9, USP32P2, CACNA1A, SEPTIN4, CALM2, PKD1P6, RNF112, ABCC8, RP11-572P18.1, PDZK1, CORO2B, GLRA1, RASGEF1C, SRGAP2,
FAM131B, YPEL5, JMJD1C, COQ8A, NRXN2, AJM1, DHFRP2, JMJD7-PLA2G4B, KARS1P1, CNTNAP1, HTR5A, MICAL2, MTPAP, ARRDC3, LHFPL5, DIRAS2, INTS2, WBP2, RP11-460G11.2, ALPK1, LDHAL6CP, ASPA, MRPS31P5, INPP5J, RP4-635E18.9
